Set: TG(20:1(11Z)/22:0/20:1(11Z))
Species: Homo sapiens
Database: Harmonizome dataset HMDB Metabolites of Enzymes
Link: http://www.hmdb.ca/metabolites/HMDB50395
Set type: metabolite
Association: protein-metabolite associations by manual literature curation
Measurement: association by literature curation

Genes (34):
CPT1B, CPT2, MOGAT3, PNLIP, PNPLA3, APOE, APOC3, MTTP, LPL, CES1, APOA5, DGAT2, PNPLA4, APOA1, CETP, PNLIPRP1, LIPA, DGAT1, P4HB, LIPF, SLC27A1, MOGAT2, LIPC, CPT1A, MOGAT1,
CEL, APOB, MGLL, PNLIPRP2, PLB1, LIPE, APOA4, LIPG, CD36
